ferroptosis
Danio rerio, Gene Ontology annotations

A programmed cell death characterized morphologically by the presence of smaller than normal mitochondria with condensed mitochondrial membrane densities, reduction or vanishing of mitochondria crista, and outer mitochondrial membrane rupture. Activation of mitochondrial voltage-dependent anion channels and mitogen-activated protein kinases, upregulation of endoplasmic reticulum stress, and inhibition of cystine/glutamate antiporter are involved in the induction of ferroptosis. This process is characterized by the accumulation of lipid peroxidation products and lethal reactive oxygen species (ROS) derived from iron metabolism. Glutathione peroxidase 4 (GPX4), heat shock protein beta-1, and nuclear factor erythroid 2-related factor 2 function as negative regulators of ferroptosis by limiting ROS production and reducing cellular iron uptake, respectively. In contrast, NADPH oxidase and p53 act as positive regulators of ferroptosis by promotion of ROS production and inhibition of expression of SLC7A11 (a specific light-chain subunit of the cystine/glutamate antiporter), respectively. Misregulated ferroptosis has been implicated in multiple physiological and pathological processes.

Identifier: GO:0097707
Parent terms: is a programmed cell death
Aspect: biological process
Evidence codes: ISS sequence or structural similarity

Genes annotated directly (1):
- ninj1 (ninjurin 1): involved in, ISS
